GO term: macrophage migration inhibitory factor binding
Species: Mus musculus
Database: Gene Ontology annotations
Description: Binding to the cytokine, macrophage migration inhibitory factor.
Identifier: GO:0035718
Synonyms: MIF binding
Parent terms: is a cytokine binding
Aspect: molecular function
Evidence codes: IBA biological aspect of ancestor; IEA electronic annotation; IPI physical interaction; ISO sequence orthology

Genes annotated directly (2):
- Cd74 (CD74 antigen (invariant polypeptide of major histocompatibility complex, class II antigen-associated)): enables, IEA; IBA; ISO
- Cops5 (COP9 signalosome subunit 5): enables, IPI with Mif PMID:21817065
